Gene set: Pediatric hepatocellular carcinoma ORPHA:33402
Species: Homo sapiens
Database: Enrichr library Orphanet Augmented 2021
Set type: genes associated with a disease
Resource: http://www.orphadata.org/

Genes (102):
- ADAM9 (ADAM metallopeptidase domain 9)
- ADCY6 (adenylate cyclase 6)
- ADGRG6 (adhesion G protein-coupled receptor G6)
- AJUBA (ajuba LIM protein)
- AMOTL2 (angiomotin like 2)
- ANTXR1 (ANTXR cell adhesion molecule 1)
- ARSJ (arylsulfatase family member J)
- ASPH (aspartate beta-hydroxylase)
- BCAR1 (BCAR1 scaffold protein, Cas family member)
- BCAR3 (BCAR3 adaptor protein, NSP family member)
- CAMSAP2 (calmodulin regulated spectrin associated protein family member 2)
- CAP2 (cyclase associated actin cytoskeleton regulatory protein 2)
- CCN1 (cellular communication network factor 1)
- CCN2 (cellular communication network factor 2)
- CCND1 (cyclin D1)
- CD276 (CD276 molecule)
- CEP170B (centrosomal protein 170B)
- CHST3 (carbohydrate sulfotransferase 3)
- CLDN12 (claudin 12)
- COL12A1 (collagen type XII alpha 1 chain)
- CRIM1 (cysteine rich transmembrane BMP regulator 1)
- CTNNA1 (catenin alpha 1)
- CTNNB1 (catenin beta 1)
- CTNND1 (catenin delta 1)
- CTTNBP2NL (CTTNBP2 N-terminal like)
- DAB2IP (DAB2 interacting protein)
- DAG1 (dystroglycan 1)
- DCBLD2 (discoidin, CUB and LCCL domain containing 2)
- DDAH1 (dimethylarginine dimethylaminohydrolase 1)
- DOCK1 (dedicator of cytokinesis 1)
- DST (dystonin)
- EGFR (epidermal growth factor receptor)
- ENAH (ENAH actin regulator)
- EPHA2 (EPH receptor A2)
- EPS8 (EGFR pathway substrate 8, signaling adaptor)
- ERRFI1 (ERBB receptor feedback inhibitor 1)
- FAT1 (FAT atypical cadherin 1)
- FERMT2 (FERM domain containing kindlin 2)
- FKBP9 (FKBP prolyl isomerase 9)
- FLNB (filamin B)
- FRMD6 (FERM domain containing 6)
- FZD6 (frizzled class receptor 6)
- GNG12 (G protein subunit gamma 12)
- GPR39 (G protein-coupled receptor 39)
- GPX8 (glutathione peroxidase 8 (putative))
- ITGA2 (integrin subunit alpha 2)
- ITGA3 (integrin subunit alpha 3)
- ITGAV (integrin subunit alpha V)
- KCTD3 (potassium channel tetramerization domain containing 3)
- KDELR3 (KDEL endoplasmic reticulum protein retention receptor 3)
- KIRREL1 (kirre like nephrin family adhesion molecule 1)
- KITLG (KIT ligand)
- LAMB1 (laminin subunit beta 1)
- LAMB2 (laminin subunit beta 2)
- LAMC1 (laminin subunit gamma 1)
- LGR4 (leucine rich repeat containing G protein-coupled receptor 4)
- LRIG3 (leucine rich repeats and immunoglobulin like domains 3)
- LRP11 (LDL receptor related protein 11)
- LRP6 (LDL receptor related protein 6)
- MET (MET proto-oncogene, receptor tyrosine kinase)
- MID1 (midline 1)
- MYO1B (myosin IB)
- NAV2 (neuron navigator 2)
- NCKAP1 (NCK associated protein 1)
- PARVA (parvin alpha)
- PERP (p53 apoptosis effector related to PMP22)
- PLK2 (polo like kinase 2)
- PLOD2 (procollagen-lysine,2-oxoglutarate 5-dioxygenase 2)
- PLS3 (plastin 3)
- PPIC (peptidylprolyl isomerase C)
- PRRG1 (proline rich and Gla domain 1)
- PTPN21 (protein tyrosine phosphatase non-receptor type 21)
- PTPRF (protein tyrosine phosphatase receptor type F)
- PTPRK (protein tyrosine phosphatase receptor type K)
- RAI14 (retinoic acid induced 14)
- RAPH1 (Ras association (RalGDS/AF-6) and pleckstrin homology domains 1)
- RASAL2 (RAS protein activator like 2)
- RBFOX2 (RNA binding fox-1 homolog 2)
- RHBDF1 (rhomboid 5 homolog 1)
- RND3 (Rho family GTPase 3)
- S100A16 (S100 calcium binding protein A16)
- SCARA3 (scavenger receptor class A member 3)
- SDC1 (syndecan 1)
- SDC4 (syndecan 4)
- SEMA3F (semaphorin 3F)
- SEPTIN10 (septin 10)
- SH3BP4 (SH3 domain binding protein 4)
- SH3D19 (SH3 domain containing 19)
- SH3PXD2B (SH3 and PX domains 2B)
- SHROOM3 (shroom family member 3)
- SMARCA1 (SNF2 related chromatin remodeling ATPase 1)
- SNX7 (sorting nexin 7)
- TANC1 (tetratricopeptide repeat, ankyrin repeat and coiled-coil containing 1)
- TEAD1 (TEA domain transcription factor 1)
- TJP1 (tight junction protein 1)
- TPBG (trophoblast glycoprotein)
- TSPAN6 (tetraspanin 6)
- TWF1 (twinfilin actin binding protein 1)
- WASL (WASP like actin nucleation promoting factor)
- WWTR1 (WW domain containing transcription regulator 1)
- YAP1 (Yes1 associated transcriptional regulator)
- ZNF112 (zinc finger protein 112)
